Set: MP_ABSENT_INGUINAL_LYMPH_NODES
Species: Mus musculus
Database: MSigDB 2026.2.Mm, Mammalian Phenotype Ontology
Description: absence of the lymph nodes normally located in the groin area
Exact source: MP:0009622

Members (10):
Map3k14, Cxcr5, Nfkb1, Tnf, Lta, Cxcl13, Tox, Nfkb2, Ikzf1, Ltb
